Organism: Caenorhabditis elegans
Source: Alliance of Genome Resources curated wild-type expression

Genes expressed here (2):
- efhc-1 (DM10 domain-containing protein): (Nematoda Life Stage, expression assay) PMID:30810526; (Nematoda Life Stage, in situ reporter) PMID:30810526
- lgc-35 (Gamma-aminobutyric acid receptor subunit beta): (Nematoda Life Stage, in situ reporter) PMID:25673867

Further genes annotated to more specific terms (41):
mab-21 bbs-8 plx-2 flp-5 klp-6 osm-12 flp-6 bbs-5 mab-3 mec-6 mab-20 dmd-3 pkd-2 gly-2 nphp-4 ins-2 lov-1 ceh-13 bbs-2 mab-23 unc-130 osm-5 che-13 nphp-1 sin-3
mab-7 arl-6 cwp-5 arl-13 eat-20 sop-3 che-2 flp-17 ram-5 stam-1 atp-2 eat-4 bbs-1 osm-9 ldb-1 cat-2

Structure: ray 5
male sensory organ, fifth from most anterior.
Identifier: WBbt:0006950
Parent terms: is a ray
Child terms with annotated genes: ray 5 left (41); ray 5 right (41)
